# ectopic CENP-A containing chromatin assembly

Organism: Schizosaccharomyces pombe
Source: PomBase single-locus phenotype annotations

A cellular process phenotype observed in the vegetative growth phase of the life cycle in which chromatin containing the histone H3 variant CenH3 (also called CENP-A; Cnp1 in S. pombe) are assembled in one or more regions of the chromosome away from the centromere. CENP-A-containing nucleosomes are normally assembled into chromatin at the centromeres, encompassing the central core and centromeric inner repeat regions.

Genes whose perturbation gives this phenotype (4):
- ccp1 (CENP-A histone disassembly chaperone Ccp1): ccp1-4A (amino_acid_mutation, Not assayed or wild type, Other) PMID:27666591; ccp1delta (deletion, Chromatin immunoprecipitation experiment) PMID:27666591; ccp1delta (deletion, microscopy) PMID:27666591
- dbp7 (ATP-dependent RNA helicase Dbp7): dbp7delta (deletion, microscopy) PMID:42231506; dbp7delta (deletion, Chromatin immunoprecipitation experiment) PMID:42231506; dbp7-E302Q (amino_acid_mutation, Not assayed or wild type, microscopy) PMID:42231506
- pht1 (histone H2A.Z-like protein Pht1): pht1delta (deletion, microscopy) PMID:27666591
- cnp1 (centromere-specific histone H3 CENP-A): cnp1-GFP (fusion_or_chimera, Overexpression, microscopy) PMID:25298518; cnp1+ (wild_type, Overexpression, Chromatin immunoprecipitation experiment) PMID:27666591; cnp1-deltaN(1-20) (partial_amino_acid_deletion, Not assayed or wild type, microscopy) PMID:25298518

Further genes annotated to more specific terms (2):
- sfh1 (RSC complex subunit Sfh1)
- snf21 (RSC-type complex ATPase Snf21)

Identifier: FYPO:0005887
Synonyms: CENP-A containing nucleosome assembly away from centromere; ectopic CENP-A containing nucleosome assembly during vegetative growth; ectopic centromere-specific histone exchange; ectopic centromere-specific nucleosome assembly; ectopic centromeric DNA replication-independent nucleosome assembly
Parent terms: is a abnormal CENP-A containing chromatin assembly
Child terms with annotated genes: ectopic CENP-A containing chromatin assembly at pericentromeric heterochromatin (2)
